Phenotype: muscle cell of abdominal 1 dorsal acute muscle 3
Species: Drosophila melanogaster
Database: FlyBase phenotype annotations (phenotypic class, or the anatomical structure affected)
Description: Any muscle cell (FBbt:00005074) that is part of some abdominal 1 dorsal acute muscle 3 (FBbt:00058465).
Identifier: FBbt:00000642
Synonyms: A1 DA3 cell
Parent terms: is a muscle cell of A1-7 dorsal acute muscle 3; is a abdominal 1 dorsal acute muscle cell; part of abdominal 1 dorsal acute muscle 3

Genes whose perturbation gives this phenotype (5):
- insc (inscuteable): insc<P49> PMID:10068642
- kn (knot): kn<hs.PS> PMID:10068642; kn<col-3> PMID:10068642; kn<col-1> PMID:10068642; 1 more
- nau (nautilus): nau<188> PMID:11237466; nau<PS6> PMID:11237466; nau<188> (germline clone) PMID:11237466
- numb (numb): numb<1> PMID:10068642
- spdo (sanpodo): spdo<K433> PMID:10068642
